Gene set: Abnormal Cochlear VIII Nucleus Morphology MP:0012490
Species: Mus musculus
Database: Enrichr library MGI Mammalian Phenotype Level 4 2024
Set type: genes associated with a phenotype
Resource: http://www.informatics.jax.org/

Genes (9):
Agtpbp1, Atoh1, Atp2b2, Grid2, Hoxb1, Hoxb2, Il17rd, Kcnj6, Rora
